# MCM complex (GO:0042555)

Organism: Homo sapiens
Source: miEAA, GO Annotations indirect mature

microRNAs (229):
hsa-miR-210-3p, hsa-miR-6890-3p, hsa-miR-103a-3p, hsa-miR-544a, hsa-miR-371b-5p, hsa-miR-4766-3p, hsa-miR-4722-5p, hsa-miR-143-5p, hsa-miR-18a-5p, hsa-miR-7160-3p, hsa-miR-197-3p, hsa-miR-548f-5p, hsa-miR-4512, hsa-miR-6864-3p, hsa-miR-6895-5p, hsa-miR-374a-5p, hsa-miR-4736, hsa-miR-302a-3p, hsa-miR-520c-3p, hsa-miR-3120-5p, hsa-miR-30c-1-3p, hsa-miR-8085, hsa-miR-6791-3p, hsa-miR-4524a-3p, hsa-miR-885-5p,
hsa-miR-302c-3p, hsa-miR-122-5p, hsa-miR-144-3p, hsa-miR-513a-3p, hsa-miR-129-5p, hsa-miR-3652, hsa-miR-373-5p, hsa-miR-4683, hsa-miR-6729-5p, hsa-miR-2276-3p, hsa-miR-1260b, hsa-miR-1233-3p, hsa-miR-519a-3p, hsa-miR-935, hsa-miR-6727-3p, hsa-miR-371a-5p, hsa-miR-148b-5p, hsa-miR-584-3p, hsa-miR-519c-3p, hsa-miR-377-5p, hsa-miR-4692, hsa-miR-1301-5p, hsa-miR-4283, hsa-miR-137-3p, hsa-miR-6794-3p,
hsa-miR-1207-5p, hsa-miR-5579-3p, hsa-miR-1206, hsa-miR-1296-5p, hsa-miR-4257, hsa-miR-1251-5p, hsa-miR-4284, hsa-miR-4649-5p, hsa-miR-2909, hsa-miR-455-3p, hsa-miR-92a-3p, hsa-miR-6500-3p, hsa-miR-124-3p, hsa-miR-93-3p, hsa-miR-6820-5p, hsa-miR-4430, hsa-miR-6813-5p, hsa-miR-5186, hsa-miR-4487, hsa-miR-3664-3p, hsa-miR-504-3p, hsa-miR-5571-3p, hsa-miR-1285-5p, hsa-miR-4711-3p, hsa-miR-574-5p,
hsa-miR-372-5p, hsa-miR-6788-5p, hsa-miR-3664-5p, hsa-miR-6807-5p, hsa-miR-6747-3p, hsa-miR-6829-3p, hsa-miR-6874-3p, hsa-miR-4279, hsa-miR-3135b, hsa-miR-4514, hsa-miR-222-3p, hsa-miR-6878-5p, hsa-miR-520d-3p, hsa-miR-520b-3p, hsa-miR-548p, hsa-miR-4538, hsa-miR-93-5p, hsa-miR-1226-3p, hsa-miR-4423-5p, hsa-miR-4460, hsa-miR-3613-3p, hsa-miR-3672, hsa-miR-147a, hsa-miR-4779, hsa-miR-4768-3p,
hsa-miR-4277, hsa-miR-4465, hsa-miR-4762-5p, hsa-miR-4439, hsa-miR-7856-5p, hsa-miR-4727-3p, hsa-miR-1914-5p, hsa-miR-6513-3p, hsa-miR-4268, hsa-miR-583, hsa-miR-367-5p, hsa-miR-3677-5p, hsa-miR-6731-5p, hsa-miR-6871-5p, hsa-miR-4695-5p, hsa-miR-216a-5p, hsa-miR-6499-3p, hsa-miR-744-3p, hsa-miR-203a-3p, hsa-miR-5197-5p, hsa-miR-1180-3p, hsa-miR-8062, hsa-miR-6894-5p, hsa-miR-302b-3p, hsa-miR-3184-5p,
hsa-miR-31-3p, hsa-miR-539-5p, hsa-miR-5698, hsa-miR-520a-3p, hsa-miR-4266, hsa-miR-3160-3p, hsa-miR-4763-3p, hsa-miR-888-5p, hsa-miR-3614-5p, hsa-miR-633, hsa-miR-372-3p, hsa-miR-320a-3p, hsa-miR-501-3p, hsa-miR-99a-5p, hsa-miR-500a-5p, hsa-miR-6828-5p, hsa-miR-940, hsa-miR-145-5p, hsa-miR-8055, hsa-miR-3944-5p, hsa-miR-6085, hsa-miR-147b-3p, hsa-miR-519b-3p, hsa-miR-4638-5p, hsa-miR-6750-3p,
hsa-miR-16-1-3p, hsa-miR-183-5p, hsa-miR-324-3p, hsa-miR-423-5p, hsa-miR-5693, hsa-miR-1267, hsa-miR-30c-2-3p, hsa-miR-6501-5p, hsa-miR-20a-3p, hsa-miR-34b-3p, hsa-miR-512-5p, hsa-miR-6502-5p, hsa-miR-107, hsa-miR-3658, hsa-miR-373-3p, hsa-miR-6888-5p, hsa-miR-4722-3p, hsa-miR-1297, hsa-miR-2467-3p, hsa-miR-4639-3p, hsa-miR-615-3p, hsa-miR-6888-3p, hsa-miR-548aj-5p, hsa-miR-6808-5p, hsa-miR-7150,
hsa-miR-5590-5p, hsa-miR-193b-3p, hsa-let-7b-5p, hsa-miR-6781-5p, hsa-miR-520e-3p, hsa-miR-6893-5p, hsa-miR-6867-5p, hsa-miR-1281, hsa-miR-216b-5p, hsa-miR-6516-5p, hsa-miR-484, hsa-miR-6840-3p, hsa-miR-302e, hsa-miR-24-3p, hsa-miR-99b-5p, hsa-miR-943, hsa-miR-4453, hsa-miR-616-5p, hsa-miR-302d-3p, hsa-miR-5680, hsa-miR-503-5p, hsa-miR-6499-5p, hsa-miR-892a, hsa-miR-3606-3p, hsa-miR-155-5p,
hsa-miR-1247-3p, hsa-miR-215-5p, hsa-miR-6086, hsa-miR-192-5p, hsa-miR-3675-3p, hsa-miR-1976, hsa-miR-1225-3p, hsa-miR-26a-5p, hsa-miR-548x-5p, hsa-miR-558, hsa-miR-885-3p, hsa-miR-548g-5p, hsa-miR-6853-5p, hsa-miR-1827, hsa-miR-6822-3p, hsa-miR-548c-3p, hsa-miR-517-5p, hsa-miR-26b-5p, hsa-miR-1304-3p, hsa-miR-1-3p, hsa-miR-513c-3p, hsa-miR-3136-5p, hsa-miR-665, hsa-miR-6741-3p, hsa-miR-510-5p,
hsa-miR-31-5p, hsa-miR-4485-5p, hsa-miR-34a-5p, hsa-miR-423-3p
